Disease: Cutaneous pseudolymphoma
Species: Homo sapiens
Database: DisGeNET, all sources
UMLS: C0311220
Class: Neoplastic Process

Score below 0.1, mostly text-mined (7):
BCL2 BCL6 TNFRSF8 IGH MKI67 MME MIB1
